DisGeNET Gene-Disease Associations
Organism: Homo sapiens
Source: Harmonizome
Gene-disease associations sourced from curated repositories, GWAS catalogues, animal models and the scientific literature

GDF15, SOX10 (Transitional Cell Papilloma, Benign)
MAPK3, MMP9 (Throat Cancer)
COL11A1 (Irregular Proximal Tibial Epiphyses; Anomaly of the contour of the proximal epiphysis of the tibia such that its normally smooth appearance is irregular. (Human Phenotype Ontology, HP_0006456))
ATOH7, AXL, CYP1B1, FOXE3 (Posterior Synechiae)
CLDN1 (Acalculous Cholecystitis)
TRPV4 (Nonprogressive Muscular Atrophy; Muscular atrophy that does not display a progression in severity with time. (Human Phenotype Ontology, HP_0008964))
AQP2, AVPR2, SLC5A1 (Hypertonia; A condition in which there is increased muscle tone so that arms or legs, for example, are stiff and difficult to move. (Human Phenotype Ontology, HP_0001276))
WASHC1 (Tunga Penetrans Infestation)
ACAN, PLAT, SPARC (Low Back Pain, Mechanical)
ESR1 (Ovarian Transitional Cell Carcinoma)
GLB1 (Lactose Intolerant)
NR3C2, PFN1 (Labile Affect)
PDE8B (Symmetric Lesions Of The Basal Ganglia)
ANKK1, IL1B, NFE2L2, NPPA, NPPB, TNF (Methamphetamine Intoxication)
CRP, SLC9A6 (Osteomyelitis Of Vertebra)
BRAF, ERBB3, NOTCH1, TGFB1 (Epithelioid Cell Melanoma)
PIGA, PIGT (Cold Paroxysmal Hemoglobinuria)
PANK2 (Pallidal Degeneration; Neurodegeneration involving the globus pallidus,a part of the basal ganglia that is involved in the regulation of voluntary movement. (Human Phenotype Ontology, HP_0007132))
CPA6, SCN9A (Febrile Seizures; Febrile seizures are convulsions induced by a fever in infants or small children and are generally characterized by loss of consciousness and tonic-clonic movements. Most febrile seizures last a minute or two. (Human Phenotype Ontology, HP_0002373))
FBN1, FN1, PBK, TNC (Bullous Keratopathy)
CCR2 (La Crosse Encephalitis; A viral infectious disease that results_in inflammation located_in brain, has_material_basis_in La Crosse virus, which is transmitted_by treehole mosquito, Ochlerotatus triseriatus. The infection has_symptom seizures, has_symptom headache, has_symptom fever, has_symptom coma, and has_symptom paralysis. (Human Disease Ontology, DOID_0050118))
ERBB2 (Esophageal Adenosquamous Carcinoma; An esophageal carcinoma that derives_from squamous cells and gland-like cells. (Human Disease Ontology, DOID_5625))
ALB (Dysalbuminemic Hyperthyroxinemia)
NLRP6 (Atrioventricular Reciprocating Tachycardia)
CREBBP, DNASE1, FAS, FASLG, MOG (Lupus Erythematodes)
CD6 (Childhood L2 Acute Lymphoblastic Leukemia)
ATRX (Hydrops Fetalis Due To Alpha Thalassemia)
CD6, EZH2 (Cementoma)
CASP1 (Alcoholic Gastritis)
CP (Hemosiderosis, Systemic, Due To Aceruloplasminemia)
